Organism: Homo sapiens
Source: Enrichr library Jensen COMPARTMENTS
Set type: proteins located in a subcellular compartment
Resource: http://compartments.jensenlab.org/

Genes (15):
- ACTN1 (actinin alpha 1)
- ACTN2 (actinin alpha 2)
- ACTN4 (actinin alpha 4)
- ARRB1 (arrestin beta 1)
- CAPN2 (calpain 2)
- CNP (2',3'-cyclic nucleotide 3' phosphodiesterase)
- F2RL1 (F2R like trypsin receptor 1)
- KLHL41 (kelch like family member 41)
- LDB3 (LIM domain binding 3)
- MAPK1 (mitogen-activated protein kinase 1)
- MAPK3 (mitogen-activated protein kinase 3)
- MSN (moesin)
- RAB25 (RAB25, member RAS oncogene family)
- RAF1 (Raf-1 proto-oncogene, serine/threonine kinase)
- VAMP7 (vesicle associated membrane protein 7)

Gene set: Pseudopodium
